ML040
Homo sapiens, Probes & Drugs

Targets (9):
- CTSB (cathepsin B): biochemical pActivity 4.26
- DNAC: biochemical pActivity 5.4
- DUSP3 (dual specificity phosphatase 3): biochemical pActivity 4.89
- ELANE (elastase, neutrophil expressed): biochemical pActivity 4.29
- EPHA4 (EPH receptor A4): biochemical pActivity 5.89
- KLKB1 (kallikrein B1): biochemical pActivity 4.52
- LEF: biochemical pActivity 5.62
- MMP9 (matrix metallopeptidase 9): biochemical pActivity 4.37
- MYC (MYC proto-oncogene, bHLH transcription factor): biochemical pActivity 5.37
